Organism: Homo sapiens
Source: Enrichr library GWAS Catalog 2025
Set type: genes mapped to variants associated with a trait
Resource: https://www.ebi.ac.uk/gwas

Genes (10):
MTIF3, GJB5, EFNB2, RSPO2, RAB3GAP2, ZNF787, ISX, SNRNP48, MSRA, CCDC190

Set: BMI X ENVIRONMENTAL FACTORS (EXCLUDING PHYSICAL ACTIVITY) INTERACTION
